glucose metabolic process
Danio rerio, Gene Ontology annotations

The chemical reactions and pathways involving glucose, the aldohexose gluco-hexose. D-glucose is dextrorotatory and is sometimes known as dextrose; it is an important source of energy for living organisms and is found free as well as combined in homo- and hetero-oligosaccharides and polysaccharides.

Identifier: GO:0006006
Synonyms: cellular glucose metabolic process; glucose metabolism
Parent terms: is a hexose metabolic process
Child terms with annotated genes: glucose catabolic process (2); gluconeogenesis (12)
Aspect: biological process
Evidence codes: IBA biological aspect of ancestor; IEA electronic annotation; ISS sequence or structural similarity

Genes annotated directly (10):
- adpgk2 (ADP-dependent glucokinase 2): involved in, IBA
- g6pd (glucose-6-phosphate dehydrogenase): involved in, IEA; IBA
- gapdh (glyceraldehyde-3-phosphate dehydrogenase): involved in, IEA
- gapdhs (glyceraldehyde-3-phosphate dehydrogenase, spermatogenic): involved in, IEA
- gck (glucokinase (hexokinase 4)): involved in, IBA; IEA
- gdpgp1 (GDP-D-glucose phosphorylase 1): involved in, ISS; IBA
- h6pd (hexose-6-phosphate dehydrogenase/glucose 1-dehydrogenase): involved in, IEA; IBA
- hkdc1 (hexokinase domain containing 1): involved in, IBA; IEA
- insb (preproinsulin b): involved in, IEA
- oma1 (OMA1 zinc metallopeptidase): involved in, ISS

Further genes annotated to more specific terms (14):
g6pc1a.1, pfklb, g6pc1b, g6pc3, tpi1a, tpi1b, pcxb, pcxa, g6pc1a.2, gpib, pgam1b, insra, foxo1a, gpia
